Organism: Rattus norvegicus
Source: Gene Ontology annotations
Aspect: biological process
Evidence codes: IDA direct assay; IEA electronic annotation; IEP expression pattern; ISO sequence orthology; ISS sequence or structural similarity

Genes annotated directly (59):
- Alad (aminolevulinate dehydratase): involved in, IEP PMID:8295845
- Aldob (aldolase, fructose-bisphosphate B): involved in, IEP PMID:2984252
- Arg1 (arginase 1): involved in, IEP PMID:15458774
- Arg2 (arginase 2): involved in, IEP PMID:15458774
- Asns (asparagine synthetase (glutamine-hydrolyzing)): involved in, IEP PMID:9176161
- Ass1 (argininosuccinate synthase 1): involved in, IEP PMID:17938381
- Atp6v0e1 (ATPase H+ transporting V0 subunit e1): involved in, IEP PMID:11162653
- Bad (BCL2-associated agonist of cell death): involved in, IEP PMID:17967733
- Casp3 (caspase 3): involved in, IEP PMID:18423997
- Ccl2 (C-C motif chemokine ligand 2): involved in, IEP PMID:18475188
- Ccn2 (cellular communication network factor 2): involved in, IEP PMID:17250813
- Cdkn1b (cyclin-dependent kinase inhibitor 1B): involved in, IEP PMID:16824045
- Cdo1 (cysteine dioxygenase type 1): involved in, IDA PMID:11287364
- Cfl1 (cofilin 1): acts upstream of or within, ISO
- Chuk (component of inhibitor of nuclear factor kappa B kinase complex): involved in, IEP PMID:17543437
- Cps1 (carbamoyl-phosphate synthase 1): involved in, IEP PMID:11738098
- Cyp11a1 (cytochrome P450, family 11, subfamily a, polypeptide 1): involved in, IEP PMID:18040670
- Drd1 (dopamine receptor D1): involved in, IEP PMID:17052844
- Edn1 (endothelin 1): involved in, IEP PMID:20871618
- Gip (gastric inhibitory polypeptide): involved in, IEP PMID:6376308
- Glra4 (glycine receptor alpha 4): involved in, IEA; ISO
- Gprc6a (G protein-coupled receptor, class C, group 6, member A): involved in, IEA; ISO
- Gss (glutathione synthetase): involved in, IEP PMID:19212806
- Gstm1 (glutathione S-transferase mu 1): involved in, IEP PMID:11040448
- Gstp1 (glutathione S-transferase pi 1): involved in, IEP PMID:20013880
- Hmbs (hydroxymethylbilane synthase): involved in, IEP PMID:8295845
- Hsf1 (heat shock transcription factor 1): involved in, IEP PMID:25202991
- Icam1 (intercellular adhesion molecule 1): involved in, IEP PMID:20599905
- Il17a (interleukin 17A): involved in, IEP PMID:22673595
- Il6 (interleukin 6): involved in, IEP PMID:19344884
- Lipc (lipase C, hepatic type): involved in, IEP PMID:19212806
- Lyn (LYN proto-oncogene, Src family tyrosine kinase): involved in, IEP PMID:16529858
- Meak7 (MTOR associated protein MEAK7): involved in, ISO
- Mmp3 (matrix metallopeptidase 3): involved in, IEP PMID:17083784
- Msh2 (mutS homolog 2): involved in, IEP PMID:11026496
- Mthfr (methylenetetrahydrofolate reductase): involved in, IEP PMID:737254
- Mtor (mechanistic target of rapamycin kinase): acts upstream of or within, ISO | involved in, ISO
- Myd88 (MYD88, innate immune signal transduction adaptor): involved in, IEP PMID:21276439
- Naip6 (NLR family, apoptosis inhibitory protein 6): involved in, IEP PMID:12547647
- Nos3 (nitric oxide synthase 3): involved in, IEP PMID:17535904
- Pemt (phosphatidylethanolamine N-methyltransferase): involved in, IEP PMID:16391469
- Pik3r1 (phosphoinositide-3-kinase regulatory subunit 1): involved in, IEP PMID:19106217
- Ppp1r9b (protein phosphatase 1, regulatory subunit 9B): involved in, IEP PMID:17443789
- Prkcd (protein kinase C, delta): involved in, IEP PMID:17210758
- Ptger4 (prostaglandin E receptor 4): involved in, IEP PMID:10882227
- Rela (RELA proto-oncogene, NF-kB subunit): involved in, IEP PMID:18288455
- Reln (reelin): involved in, IEP PMID:16484373
- Rhoa (ras homolog family member A): involved in, IEP PMID:17515837
- Rps6kb1 (ribosomal protein S6 kinase B1): involved in, IEP PMID:10913029
- Rraga (Ras-related GTP binding A): involved in, ISS
- Rragc (Ras-related GTP binding C): involved in, IEA; ISO
- Rragd (Ras-related GTP binding D): involved in, IEA
- Sds (serine dehydratase): involved in, IEP PMID:18584286
- Slc1a2 (solute carrier family 1 member 2): acts upstream of or within, ISO
- Sst (somatostatin): involved in, IEP PMID:17961553
- Timp3 (TIMP metallopeptidase inhibitor 3): involved in, IEP PMID:17083784
- Tnf (tumor necrosis factor): involved in, IEA
- Tnfrsf1a (TNF receptor superfamily member 1A): involved in, IEP PMID:20828607
- Tp53 (tumor protein p53): involved in, IEP PMID:17542038

Further genes annotated to more specific terms (260):
Abcb1a, Ada, Agap2, Aifm1, Amigo1, Anxa1, Atp5f1b, Atp5mc2, Atp6ap1, Atp6v0c, Atp6v0d1, Atp6v1a, Atp6v1d, Atp6v1e1, Atp7a, Baiap2, Bcl11a, Bcl2, Bcl2l1, Bcl2l2, Bdnf, Camk2b, Capn2, Casp12, Castor1,
Castor2, Ccl5, Cdh1, Cebpb, Col16a1, Col1a1, Col1a2, Col3a1, Col4a1, Col4a6, Col5a2, Col6a1, Cpeb1, Cpeb3, Cpeb4, Creb1, Crls1, Ctsb, Cttn, Cul3, Cyba, Cybb, Ddit3, Dhodh, Dnmt1,
Dnmt3a, Dnmt3b, Dync1h1, Egfr, Eif2s1, ENSRNOG00000067105, Entpd1, Ep300, Epor, Erbb4, F2, F7, Fas, Fgf21, Fmr1, Fyn, Gabrb3, Gcg, Gclc, Gclm, Gdf10, Ghsr, Glra1, Glra2, Glra3,
Glud1, Gmps, Gria1, Gria2, Gria3, Grin1, Grin2a, Grin2b, Grin2d, Grin3b, Grip1, Gsk3b, Hcn1, Hmgcs2, Hnf1a, Hnrnpab, Hnrnpd, Hnrnpk, Homer1, Homer2, Homer3, Hpca, Hspa9, Igf1r, Ipo5,
Ireb2, Kcnb1, Kcnc2, Klhl22, L1cam, Lamtor1, Lamtor1l1, Lamtor2, Lamtor3, Lamtor4, Lamtor5, Lars1, Lcn2, Lmnb1, Mapk1, Mat2a, Mfn2, Mir101-2, Mir101a, Mir103a1, Mir103a2, Mir107, Mir122, Mir1224, Mir130a,
Mir134, Mir137, Mir145, Mir150, Mir151, Mir154, Mir155, Mir15b, Mir183, Mir191, Mir192, Mir193a, Mir194-1, Mir194-2, Mir199a2, Mir200b, Mir200c, Mir203, Mir214, Mir216b, Mir217, Mir22, Mir221, Mir222, Mir224,
Mir23a, Mir24-1, Mir24-2, Mir27a, Mir301a, Mir30a, Mir30d, Mir30e, Mir31, Mir342, Mir346, Mir34a, Mir365b, Mir377, Mir382, Mir409, Mir421, Mir425, Mir429, Mir451a, Mir455, Mir487b, Mir496, Mir544, Mir667,
Mir676, Mir708, Mir762, Mir802, Mir92a1, Mir92a2, Mir92b, Mir99a, Mirlet7a-2, Mirlet7a1, Mirlet7c-2, Mirlet7d, Mirlet7f-1, Mirlet7f-1os, Mirlet7f2, Mirlet7i, Mmp2, Mtr, Myh13, Myh15, Myh3, Myh6, Myh7, Myh7b, Myo5b,
Nat1, Neurl1, Nfe2l2, Nqo1, Nrg1, Nsmf, Ntrk2, Opa1, Optn, Pck1, Pcna, Pcp4, Pdgfc, Pdgfd, Pdgfra, Pdx1, Pick1, Pik3c3, Pik3ca, Pla2g4a, Pnpla3, Ppargc1a, Prkn, Prmt1, Ptgs2,
Ptn, Rapgef3, Rbx1, Reg3b, Rptor, Rragb, Samtor, Sesn1, Sesn2, Sesn3, Sh3bp4, Shh, Sirt1, Six1, Slc38a9, Slc6a12, Slc7a5, Slco1b2, Socs1, Sorbs1, Spaar, Stambpl1, Taf9, Timm23, Timm44,
Tmbim6, Tomm20, Tomm70, Tuba1a, Txn1, Ubr1, Ubr2, Ufl1, Xbp1, Zeb1

GO term: response to amino acid
Any process that results in a change in state or activity of a cell or an organism (in terms of movement, secretion, enzyme production, gene expression, etc.) as a result of an amino acid stimulus. An amino acid is a carboxylic acids containing one or more amino groups.
Identifier: GO:0043200
Synonyms: response to amino acid stimulus
Parent terms: is a response to acid chemical
Child terms with annotated genes: response to proline (1); response to L-leucine (17); cellular response to amino acid stimulus (215); response to phenylalanine (16); response to thyroxine (11); response to L-cysteine (1); response to L-glutamate (39); response to L-arginine (10); response to kainic acid (14); response to L-dopa (1); response to methionine (11); response to L-glutamine (5); response to 3,3',5-triiodo-L-thyronine (15); response to homocysteine (3); response to glycine (12)
